GO term: SNARE complex
Species: Gallus gallus
Database: Gene Ontology annotations
Description: A protein complex involved in membrane fusion; a stable ternary complex consisting of a four-helix bundle, usually formed from one R-SNARE and three Q-SNAREs with an ionic layer sandwiched between hydrophobic layers. One well-characterized example is the neuronal SNARE complex formed of synaptobrevin 2, syntaxin 1a, and SNAP-25.
Identifier: GO:0031201
Parent terms: is a membrane protein complex; part of cytoplasm
Child terms with annotated genes: synaptobrevin 2-SNAP-25-syntaxin-1a-complexin I complex (1); synaptobrevin 2-SNAP-25-syntaxin-1a complex (3)
Aspect: cellular component
Evidence codes: IBA biological aspect of ancestor; IEA electronic annotation; ISS sequence or structural similarity

Genes annotated directly (4):
- SNAP23 (synaptosome associated protein 23): part of, IEA
- SNAP25 (synaptosome associated protein 25): part of, ISS; IEA
- SYN2 (synapsin II): part of, IEA
- VAMP7 (vesicle associated membrane protein 7): part of, IBA; ISS PMID:15133481

Genes annotated directly: part of, IBA; IEA (11):
- BNIP1 (BCL2 interacting protein 1)
- CPLX1 (complexin 1)
- SNAP29 (synaptosome associated protein 29)
- SNX4 (sorting nexin 4)
- STX10 (syntaxin 10)
- STX11 (syntaxin 11)
- STX16 (syntaxin 16)
- STX17 (syntaxin 17)
- STX1A (syntaxin 1A)
- VAMP3 (vesicle-associated membrane protein 3)
- VTI1B (vesicle transport through interaction with t-SNAREs 1B)

Genes annotated directly: part of, IBA (16):
- SEC22B (SEC22 homolog B, vesicle trafficking protein)
- CPLX4 (complexin 4)
- STX3 (syntaxin 3)
- CPLX2 (complexin 2)
- GOSR1 (golgi SNAP receptor complex member 1)
- STX19 (syntaxin 19)
- CPLX3 (complexin 3)
- VAMP2 (vesicle-associated membrane protein 2 (synaptobrevin 2))
- TSNARE1 (t-SNARE domain containing 1)
- VTI1A (vesicle transport through interaction with t-SNAREs 1A)
- GOSR2 (golgi SNAP receptor complex member 2)
- LOC769223 (complexin-3-like)
- VAMP1 (vesicle-associated membrane protein 1 (synaptobrevin 1))
- STX18 (syntaxin 18)
- YKT6 (YKT6 v-SNARE homolog (S. cerevisiae))
- VAMP4 (vesicle associated membrane protein 4)

Further genes annotated to more specific terms (1):
- NAPB (NSF attachment protein beta)
